carbon dioxide transport
Homo sapiens, Gene Ontology annotations

The directed movement of carbon dioxide (CO2) into, out of or within a cell, or between cells, by means of some agent such as a transporter or pore.

Identifier: GO:0015670
Parent terms: is a gas transport; is a one-carbon compound transport
Child terms with annotated genes: carbon dioxide transmembrane transport (5)
Aspect: biological process
Evidence codes: IBA biological aspect of ancestor; IDA direct assay; ISS sequence or structural similarity; NAS non-traceable author statement

Genes annotated directly (11):
- AQP1 (aquaporin 1 (Colton blood group)): involved in, IDA PMID:12745312; IDA PMID:16574458; IDA PMID:19273840
- AQP5 (aquaporin 5): involved in, IDA PMID:19273840; IBA
- AQP6 (aquaporin 6): involved in, ISS
- HBA1 (hemoglobin subunit alpha 1): involved in, NAS PMID:11159543; NAS PMID:15449937; NAS PMID:7518430; NAS PMID:881729
- HBB (hemoglobin subunit beta): involved in, NAS PMID:11159543; NAS PMID:7518430; NAS PMID:8114096
- HBD (hemoglobin subunit delta): involved in, NAS PMID:15449937
- HBE1 (hemoglobin subunit epsilon 1): involved in, NAS PMID:11159543
- HBG1 (hemoglobin subunit gamma 1): involved in, NAS PMID:7543751; NAS PMID:881729
- HBG2 (hemoglobin subunit gamma 2): involved in, NAS PMID:7543751; NAS PMID:881729
- HBZ (hemoglobin subunit zeta): involved in, NAS PMID:11159543; NAS PMID:7543751
- RHAG (Rh associated glycoprotein): involved in, IDA PMID:16574458; IDA PMID:17712059; IDA PMID:19273840; IDA PMID:24077989

Complexes and other annotated entities (10):
- Embryonic hemoglobin Gower-1 complex: involved in, NAS PMID:11159543
- Hemoglobin E complex: involved in, NAS PMID:11159543
- Hemoglobin HbA complex: involved in, NAS PMID:7518430
- Hemoglobin HbA2 complex: involved in, NAS PMID:15449937
- Hemoglobin HbF Variant 1 complex: involved in, NAS PMID:881729
- Hemoglobin HbF Variant 2 complex: involved in, NAS PMID:881729
- Hemoglobin HbH complex: involved in, NAS PMID:8114096
- Hemoglobin Portland-1 Variant 1 complex: involved in, NAS PMID:7543751
- Hemoglobin Portland-1 Variant 2 complex: involved in, NAS PMID:7543751
- Hemoglobin Portland-2 complex: involved in, NAS PMID:11159543

Further genes annotated to more specific terms (2):
- RHBG (Rh family B glycoprotein)
- RHCG (Rh family C glycoprotein)
